Set: Single Strand Nucleotide Excision DNA Repair Suppression in Cancer
Species: Homo sapiens
Database: Enrichr library Elsevier Pathway Collection
Set type: genes taking part in a curated pathway
Resource: http://www.transgene.ru/disease-pathways/

Genes (25):
- DDB1 (damage specific DNA binding protein 1)
- ERCC1 (ERCC excision repair 1, endonuclease non-catalytic subunit)
- ERCC2 (ERCC excision repair 2, TFIIH core complex helicase subunit)
- ERCC3 (ERCC excision repair 3, TFIIH core complex helicase subunit)
- ERCC4 (ERCC excision repair 4, endonuclease catalytic subunit)
- ERCC5 (ERCC excision repair 5, endonuclease)
- ERCC6 (ERCC excision repair 6, chromatin remodeling factor)
- ERCC8 (ERCC excision repair 8, CSA ubiquitin ligase complex subunit)
- GTF2H5 (general transcription factor IIH subunit 5)
- HMGA2 (high mobility group AT-hook 2)
- LIG1 (DNA ligase 1)
- MIR15A (microRNA 15a)
- MIR16-1 (microRNA 16-1)
- MIR192 (microRNA 192)
- MIR26A1 (microRNA 26a-1)
- MIR373 (microRNA 373)
- MIRLET7A1 (microRNA let-7a-1)
- PCNA (proliferating cell nuclear antigen)
- POLE (DNA polymerase epsilon, catalytic subunit)
- RAD23B (RAD23 nucleotide excision repair protein B)
- RFC1 (replication factor C subunit 1)
- TENT4A (terminal nucleotidyltransferase 4A)
- XAB2 (XPA binding protein 2)
- XPA (XPA, DNA damage recognition and repair factor)
- XPC (XPC complex subunit, DNA damage recognition and repair factor)
